Organism: Homo sapiens
Source: Enrichr library ARCHS4 IDG Coexp
Set type: genes whose expression correlates most with the named gene across public RNA-seq samples
Resource: http://amp.pharm.mssm.edu/archs4

Genes (299):
TTBK2, ASB3, NRCAM, CCDC90B, TAS2R46, ZNF37A, ERVW-1, KMT2C, RB1CC1, ESCO1, HERPUD2, RP11-749H20.3, HELZ, ATAD2B, SLC22A25, RP3-407E4.4, CLPX, FGF13, SULT1B1, CREBBP, FAM228B, CYB5R4, ATM, SMG1P3, GYG2P1,
ZNF90P1, VN1R76P, ALPK1, GPATCH2L, ZNF33A, ZNF841, SMG1P2, SLU7, ATP9B, TMEM14EP, LRBA, GLCCI1, DMXL1, RP11-556O9.3, AC010091.1, ONECUT2, RP11-157K17.5, CEP95, DIP2C-AS1, TRAM1L1, BRWD1, FRK, MPV17L, PARP15, B4GALNT2,
MYLK3, ANKRD36, ZNF37BP, BAZ2B, RUFY2, RP11-713H12.1, KIAA1328, RALGAPA1, WDPCP, CCDC122, RP11-455G16.1, ABCA9, AC090774.2, TBCK, STK33, ZNF441, ZNF471, DCC, THAP12P9, AC008072.1, FCRL5, VPS13C, PTBP2, LHFPL5, BIRC6,
FSIP2, CEP162, CCDC125, SRD5A1, CCDC144A, SETMAR, BCLAF3, MED21, DYNAP, RP11-453N18.1, AP000769.1, TMEM182, CEP192, N4BP2L2, RP11-640N20.8, SMCHD1, ZNF93, FBXO15, TAS2R43, RP11-577N1.2, SMAD2, RABGAP1L, ASTN2, RP11-109N23.5, RP11-995C19.2,
ARID1B, HELB, CASP2, KANSL1L, PTPN4, SMG1P1, NOPCHAP1, VPS13B, RP11-299H22.3, KRABD5, ZNF292, PABPC1P2, UGGT2, MKLN1, TAS2R15P, TAS2R14, JMY, ANKRD36BP2, AL023806.1, UBE3A, HLA-L, MIPOL1, APPL1, BTBD6P1, KRT8P15,
ZNF407, TAS2R31, RP11-124L9.2, CBX5, CPLANE1, ADAMTSL3, USP34, CACNB4, ACTG1P3, ZC3H8, SMG1, KLHL28, CASP8AP2, ZNF233, FBXL2, FAM184B, ZNF814, RP11-18B3.3, CFAP97, ANAPC7, SFT2D2, TLK1, PAPOLA, DNAJC10, RP11-673D15.8,
PGAP1, AC024560.3, TAOK1, PHF3, ZNF480, TYW5, ZNF91, SNX25, KANSL1, RICTOR, RHOJ, RP11-720N19.1, MAP3K2, PPIL4, MORC4, REV3L, THSD7B, EPPIN, ADAM32, RP4-669P10.19, NOTCH2NLA, LCORL, RP11-486B10.4, RIMKLBP1, EZH2P1,
SCRN3, NXPH2, TTC3, TRAPPC3L, CCDC14, LINC02898, RP11-108A14.2, SHOC1, NPIPB9, TRMT61B, ZC3H11D, SMG1P5, ALG10B, TIGD1, PLET1, FNTA, RP11-713H12.2, TEX9, ANKRD10, MDM4, SLFN12L, PJA2, ADCY2, RP11-798G7.4, BLTP1,
SETX, ABC14-864958H18.2, LPGAT1, DAAM1, SHC4, GOLGA2P11, ODF2L, RP11-451O13.1, HERC1, NXNL2, JAK2, PIKFYVE, RP11-226E21.4, THADA, RP11-188C12.2, FRYL, ZNF280D, TBC1D32, COX4I2, DDX6P2, AKR1B15, DEFB108B, BLOC1S6, CBR4, PPP2CB,
FAM171B, SPATA6L, CYP46A1, SHPRH, DST, PUS7L, PCMTD1, CLN5, INTU, ZNF207, NIPBL, GPR137C, NAV3, DDHD1, RP11-549L6.2, UTRN, POU5F2, SZT2, ZNF451, TBK1, MMS22L, ZNF621, HTN1, RO60, RP11-153M7.3,
BAG4, TEX35, MYCBP2, ZNF774, LDHAL6CP, GADL1, GARRE1, MACF1, RP4-675G8.3, RGPD5, DGKH, MBD5, TRIM49D2, FP325331.1, SYNE2, BDP1P, AAK1, FAM135B, FAM241A, EFCAB6, RP11-90H3.1, HTRA4, RP11-1023L17.1, XRN1, CCDC148,
AC092881.1, CCDC169, RP11-337A23.5, CFAP69, MARCKS, AC011155.1, PPARGC1B, LRP6, CFLAR, RNPC3, STXBP4, RPAP2, CCDC144NL, MPHOSPH9, PIEZO2, CEP350, CH17-472G23.4, RP4-673D20.3, HAUS1P3, RPL36AP33, RP11-484D2.3, ZPBP2, NDUFB10P2, SMG1P6

Gene list: TAS2R30 IDG GPCR ARCHS4 coexpression
